# DS1

Organism: Homo sapiens
Source: Probes & Drugs

Targets (7):
- GABRA1 (gamma-aminobutyric acid type A receptor subunit alpha1): cellular pActivity 7.0
- GABRA4 (gamma-aminobutyric acid type A receptor subunit alpha4): cellular pActivity 5.48
- GABRA6 (gamma-aminobutyric acid type A receptor subunit alpha6): cellular pActivity 6.86
- GABRB2 (gamma-aminobutyric acid type A receptor subunit beta2): cellular pActivity 6.86
- GABRB3 (gamma-aminobutyric acid type A receptor subunit beta3): cellular pActivity 5.48
- GABRD (gamma-aminobutyric acid type A receptor subunit delta): cellular pActivity 6.86
- GABRG2 (gamma-aminobutyric acid type A receptor subunit gamma2): cellular pActivity 5.48
